glycoproteinosis
Rattus norvegicus, Rat Genome Database disease ontology annotations

A mucolipidosis that is characterized by a deficiency of the enzyme alpha-N -acetyl neuraminidase (sialidase).

Identifier: DOID:3343
Synonyms: cherry red spot myoclonus syndrome; ganglioside sialidase deficiency disease; mucolipidosis type III; pseudo-Hurler disease; pseudo-Hurler diseases; Pseudo Hurler Polydystrophy
Parent terms: is a mucolipidosis; is a carbohydrate metabolic disorder; is a Metabolic Bone Diseases; is a Lysosomal Storage Diseases, Nervous System
Child terms with annotated genes: microvillus inclusion disease (3); mucolipidosis II alpha/beta (2); mucolipidosis III alpha/beta (1); mucolipidosis III gamma (1); Neuraminidase Deficiency (2)
Evidence codes: ISO sequence orthology; ISS sequence or structural similarity

Genes annotated directly (5):
- Chpt1 (choline phosphotransferase 1): ISO from ClinVar PMID:16200072
- Gnptab (N-acetylglucosamine-1-phosphate transferase subunits alpha and beta): ISO from ClinVar PMID:15633164; ISO from ClinVar PMID:16199547
- Gnptg (N-acetylglucosamine-1-phosphate transferase subunit gamma): ISO PMID:10712439
- Mcoln1 (mucolipin TRP cation channel 1): ISO PMID:10973263
- Neu1 (neuraminidase 1): ISO from ClinVar PMID:10767332; ISS from MouseDO

Further genes annotated to more specific terms (4):
- Abcc8 (ATP binding cassette subfamily C member 8)
- Cdc42 (cell division cycle 42)
- Myo5b (myosin Vb)
- Stx3 (syntaxin 3)
